# RP11-131L23.1

Organism: Homo sapiens
Source: miEAA, NPInter mature

microRNAs (2):
- hsa-miR-7-2-3p
- hsa-miR-106a-3p
